Phenotype: increased cell population growth on glycerol carbon source
Species: Schizosaccharomyces pombe
Database: PomBase single-locus phenotype annotations
Description: A vegetative cell population growth phenotype in which cell growth is increased relative to normal in a medium containing glycerol as the carbon source.
Identifier: FYPO:0004167
Synonyms: increased vegetative cell growth on glycerol carbon source
Parent terms: is a increased vegetative cell population growth

Genes whose perturbation gives this phenotype (374):
- alg12: alg12delta (deletion, cell growth assay) PMID:37787768
- mnh1: mnh1delta (deletion, cell growth assay) PMID:37787768
- rpp201 (ribosomal protein P2): rpp201delta (deletion, cell growth assay) PMID:37787768
- SPOM_SPAP11E10.01: SPAP11E10.01delta (deletion, cell growth assay) PMID:37787768
- SPOM_SPCC306.11: SPCC306.11delta (deletion, cell growth assay) PMID:37787768
- ysp2: ysp2delta (deletion, cell growth assay) PMID:37787768
- SPOM_SPCC4F11.03C: SPCC4F11.03cdelta (deletion, cell growth assay) PMID:37787768
- rpp203: rpp203delta (deletion, cell growth assay) PMID:37787768
- rpl1502 (60S ribosomal protein eL15): rpl1502delta (deletion, cell growth assay) PMID:37787768
- sap18: sap18delta (deletion, cell growth assay) PMID:37787768
- erg28: erg28delta (deletion, cell growth assay) PMID:37787768
- dad1: dad1delta (deletion, cell growth assay) PMID:37787768
- SPOM_SPAC1F12.10C: SPAC1F12.10cdelta (deletion, cell growth assay) PMID:37787768
- gpa2: gpa2delta (deletion, cell growth assay) PMID:37787768
- SPOM_SPAC3F10.12C: SPAC3F10.12cdelta (deletion, cell growth assay) PMID:37787768
- SPOM_SPCC794.15: SPCC794.15delta (deletion, cell growth assay) PMID:37787768
- mso1: mso1delta (deletion, cell growth assay) PMID:37787768
- ago1: ago1delta (deletion, cell growth assay) PMID:37787768
- rpl2301: rpl2301delta (deletion, cell growth assay) PMID:37787768
- rho4: rho4delta (deletion, cell growth assay) PMID:37787768
- SPOM_SPAC18B11.11: SPAC18B11.11delta (deletion, cell growth assay) PMID:37787768
- rpl1701: rpl1701delta (deletion, cell growth assay) PMID:37787768
- SPOM_SPAC8E11.05C: laa2delta (deletion, cell growth assay) PMID:37787768
- rpl1702: rpl1702delta (deletion, cell growth assay) PMID:37787768
- ubp16: ubp16delta (deletion, cell growth assay) PMID:37787768
- SPOM_SPBC1921.04C: SPBC1921.04cdelta (deletion, cell growth assay) PMID:37787768
- sus1: sus1delta (deletion, cell growth assay) PMID:37787768
- apl5: apl5delta (deletion, cell growth assay) PMID:37787768
- swc5: swc5delta (deletion, cell growth assay) PMID:37787768
- gos1: gos1delta (deletion, cell growth assay) PMID:37787768
- SPOM_SPAC1071.09C: djc9delta (deletion, cell growth assay) PMID:37787768
- puf1: puf1delta (deletion, cell growth assay) PMID:37787768
- vps1: vps1delta (deletion, cell growth assay) PMID:37787768
- pht1: pht1delta (deletion, cell growth assay) PMID:37787768
- pxl1: pxl1delta (deletion, cell growth assay) PMID:37787768
- eng1: eng1delta (deletion, cell growth assay) PMID:37787768
- rga4 (Rho-type GTPase-activating protein Rga4): rga4delta (deletion, cell growth assay) PMID:37787768
- SPOM_SPCC553.12C: SPCC553.12cdelta (deletion, cell growth assay) PMID:37787768
- est1: est1delta (deletion, cell growth assay) PMID:37787768
- ubc13: ubc13delta (deletion, cell growth assay) PMID:37787768
- sey1: sey1delta (deletion, cell growth assay) PMID:37787768
- rpl1601: rpl1601delta (deletion, cell growth assay) PMID:37787768
- fkh2 (DNA-binding forkhead transcription factor Fkh2): fkh2delta (deletion, cell growth assay) PMID:37787768
- tea2: tea2delta (deletion, cell growth assay) PMID:37787768
- not2: not2delta (deletion, cell growth assay) PMID:37787768
- nem1: nem1delta (deletion, cell growth assay) PMID:37787768
- SPOM_SPBC577.11: SPBC577.11delta (deletion, cell growth assay) PMID:37787768
- SPOM_SPAC1952.06C: SPAC1952.06cdelta (deletion, cell growth assay) PMID:37787768
- omt3: omt3+ (wild_type, Overexpression, cell growth assay) PMID:34984977
- SPOM_SPAC15A10.06: nhx1delta (deletion, cell growth assay) PMID:37787768
- dnf2: dnf2delta (deletion, cell growth assay) PMID:37787768
- dop1: dop1delta (deletion, cell growth assay) PMID:37787768
- alp14: alp14delta (deletion, cell growth assay) PMID:37787768
- rpl2001: rpl2001delta (deletion, cell growth assay) PMID:37787768
- sde2: sde2delta (deletion, cell growth assay) PMID:37787768
- rpl35A02: rpl35A02delta (deletion, cell growth assay) PMID:37787768
- rps403: rps403delta (deletion, cell growth assay) PMID:37787768
- ubp3: ubp3delta (deletion, cell growth assay) PMID:37787768
- nur1: nur1delta (deletion, cell growth assay) PMID:37787768
- ubi2: ubi2delta (deletion, cell growth assay) PMID:37787768
- SPOM_SPAC9.02C: SPAC9.02cdelta (deletion, cell growth assay) PMID:37787768
- gyp3: gyp3delta (deletion, cell growth assay) PMID:37787768
- tip1: tip1delta (deletion, cell growth assay) PMID:37787768
- rps1502: rps1502delta (deletion, cell growth assay) PMID:37787768
- cbp1: cbp1delta (deletion, cell growth assay) PMID:37787768
- pfd6: pfd6delta (deletion, cell growth assay) PMID:37787768
- swc3: swc3delta (deletion, cell growth assay) PMID:37787768
- wdr83: wdr83delta (deletion, cell growth assay) PMID:37787768
- tea1: tea1delta (deletion, cell growth assay) PMID:37787768
- pcs60: pcs60delta (deletion, cell growth assay) PMID:37787768
- rpl15: rpl15delta (deletion, cell growth assay) PMID:37787768
- rtt109 (histone lysine acetyltransferase Rtt109): rtt109delta (deletion, cell growth assay) PMID:37787768
- SPOM_SPAC1F7.11C: SPAC1F7.11cdelta (deletion, cell growth assay) PMID:37787768
- ubi5: ubi5delta (deletion, cell growth assay) PMID:37787768
- lin1: lin1delta (deletion, cell growth assay) PMID:37787768
- efm4: efm4delta (deletion, cell growth assay) PMID:37787768
- rpl2802 (60S ribosomal protein uL15): rpl2802delta (deletion, cell growth assay) PMID:37787768
- SPOM_SPAC27E2.01: SPAC27E2.01delta (deletion, cell growth assay) PMID:37787768
- rlc1: rlc1delta (deletion, cell growth assay) PMID:37787768
- ypt7: ypt7delta (deletion, cell growth assay) PMID:37787768
- cwf19 (protein Cwf19): cwf19delta (deletion, cell growth assay) PMID:37787768
- alg5: alg5delta (deletion, cell growth assay) PMID:37787768
- syt22: syt22delta (deletion, cell growth assay) PMID:37787768
- tlg2: tlg2delta (deletion, cell growth assay) PMID:37787768
- ptc3: ptc3delta (deletion, cell growth assay) PMID:37787768
- ada1: ada1delta (deletion, cell growth assay) PMID:37787768
- rps502: rps502delta (deletion, cell growth assay) PMID:37787768
- SPOM_SPAC15A10.07: SPAC15A10.07delta (deletion, cell growth assay) PMID:37787768
- mrt4: mrt4delta (deletion, cell growth assay) PMID:37787768
- bit61: bit61delta (deletion, cell growth assay) PMID:37787768
- nxt3: nxt3delta (deletion, cell growth assay) PMID:37787768
- rps1702: rps1702delta (deletion, cell growth assay) PMID:37787768
- rud3: rud3delta (deletion, cell growth assay) PMID:37787768
- bud20: bud20delta (deletion, cell growth assay) PMID:37787768
- SPOM_SPNCRNA.1361: SPNCRNA.1361+ (wild_type, Overexpression, cell growth assay) PMID:34984977
- pib2: pib2delta (deletion, cell growth assay) PMID:37787768
- rpp103: rpp103delta (deletion, cell growth assay) PMID:37787768
- kin1: kin1delta (deletion, cell growth assay) PMID:37787768
- php2: php2delta (deletion, cell growth assay) PMID:37787768
- msc1 (Swr1 complex histone demethylase subunit Msc1): msc1delta (deletion, cell growth assay) PMID:37787768
- spc19: spc19delta (deletion, cell growth assay) PMID:37787768
- SPOM_SPBC557.02C: SPBC557.02cdelta (deletion, cell growth assay) PMID:37787768
- spc2: spc2delta (deletion, cell growth assay) PMID:37787768
- vps71: vps71delta (deletion, cell growth assay) PMID:37787768
- cgs2: cgs2delta (deletion, cell growth assay) PMID:37787768
- rps2202: rps2202delta (deletion, cell growth assay) PMID:37787768
- nsk1: nsk1delta (deletion, cell growth assay) PMID:37787768
- SPOM_SPAC18G6.13 (uncharacterized protein): eas1delta (deletion, cell growth assay) PMID:37787768
- apt1: apt1delta (deletion, cell growth assay) PMID:37787768
- ubi1: ubi1delta (deletion, cell growth assay) PMID:37787768
- spc34: spc34delta (deletion, cell growth assay) PMID:37787768
- rps1401: rps1401delta (deletion, cell growth assay) PMID:37787768
- rpa12: rpa12delta (deletion, cell growth assay) PMID:37787768
- shd1: shd1delta (deletion, cell growth assay) PMID:37787768
- rpl3702: rpl3702delta (deletion, cell growth assay) PMID:37787768
- rps401: rps401delta (deletion, cell growth assay) PMID:37787768
- vps26: vps26delta (deletion, cell growth assay) PMID:37787768
- tif452: tif452delta (deletion, cell growth assay) PMID:37787768
- efc25: efc25delta (deletion, cell growth assay) PMID:37787768
- exo1: exo1delta (deletion, cell growth assay) PMID:37787768
- imt3: imt3delta (deletion, cell growth assay) PMID:37787768
- fic1: fic1delta (deletion, cell growth assay) PMID:37787768
- cwf21: cwf21delta (deletion, cell growth assay) PMID:37787768
- SPOM_SPAC9G1.08C (phospholipase): phi1delta (deletion, cell growth assay) PMID:37787768
- rps1002: rps1002delta (deletion, cell growth assay) PMID:37787768
- ptp4: ptp4delta (deletion, cell growth assay) PMID:37787768
- puf5: puf5delta (deletion, cell growth assay) PMID:37787768
- dcn1 (neddylation protein Dcn1): dcn1delta (deletion, cell growth assay) PMID:37787768
- hem3: hem3delta (deletion, cell growth assay) PMID:37787768
- pet2: pet2delta (deletion, cell growth assay) PMID:37787768
- ubp14: ubp14delta (deletion, cell growth assay) PMID:37787768
- SPOM_SPBC530.11C: SPBC530.11cdelta (deletion, cell growth assay) PMID:37787768
- rgp1: rgp1delta (deletion, cell growth assay) PMID:37787768
- snf5 (SWI/SNF complex subunit Snf5): snf5delta (deletion, cell growth assay) PMID:37787768
- rpl901: rpl901delta (deletion, cell growth assay) PMID:37787768
- fzr2: fzr2delta (deletion, cell growth assay) PMID:37787768
- myp2: myp2delta (deletion, cell growth assay) PMID:37787768
- med1: med1delta (deletion, cell growth assay) PMID:37787768
- nup132: nup132delta (deletion, cell growth assay) PMID:37787768
- tsc2: tsc2delta (deletion, cell growth assay) PMID:37787768
- fin1: fin1delta (deletion, cell growth assay) PMID:37787768
- rei1: rei1delta (deletion, cell growth assay) PMID:37787768
- saf1: saf1delta (deletion, cell growth assay) PMID:37787768
- SPOM_SPAC694.04C: myg1delta (deletion, cell growth assay) PMID:37787768
- mph1: mph1delta (deletion, cell growth assay) PMID:37787768
- rpa34: rpa34delta (deletion, cell growth assay) PMID:37787768
- aar2 (U5 snRNP-associated protein Aar2): aar2delta (deletion, cell growth assay) PMID:37787768
- trm8: trm8delta (deletion, cell growth assay) PMID:37787768
- rad9: rad9delta (deletion, cell growth assay) PMID:37787768
- ryh1: ryh1delta (deletion, cell growth assay) PMID:37787768
- ppa2: ppa2delta (deletion, cell growth assay) PMID:37787768
- arv1: arv1delta (deletion, cell growth assay) PMID:37787768
- sep1: sep1delta (deletion, cell growth assay) PMID:37787768
- SPOM_SPAC24H6.13: SPAC24H6.13delta (deletion, cell growth assay) PMID:37787768
- nup60: nup60delta (deletion, cell growth assay) PMID:37787768
- pmr1: pmr1delta (deletion, cell growth assay) PMID:37787768
- SPOM_SPAC3C7.04: SPAC3C7.04delta (deletion, cell growth assay) PMID:37787768
- rpl3703: rpl3703delta (deletion, cell growth assay) PMID:37787768
- mni1: mni1delta (deletion, cell growth assay) PMID:37787768
- mpn1 (3'-5'-RNA exonuclease Mpn1): mpn1delta (deletion, cell growth assay) PMID:37787768
- uro1: uro1delta (deletion, cell growth assay) PMID:37787768
- pac3: pac3delta (deletion, cell growth assay) PMID:37787768
- gpt1 (UDP-glucose--glycoprotein glucosyltransferase Gpt1): gpt1delta (deletion, cell growth assay) PMID:37787768
- ppk11: ppk11delta (deletion, cell growth assay) PMID:37787768
- pdk1: pdk1delta (deletion, cell growth assay) PMID:37787768
- txc1: txc1delta (deletion, cell growth assay) PMID:37787768
- vps55: vps55delta (deletion, cell growth assay) PMID:37787768
- mrc1: mrc1delta (deletion, cell growth assay) PMID:37787768
- rdp1: rdp1delta (deletion, cell growth assay) PMID:37787768
- ect1: ect1delta (deletion, cell growth assay) PMID:37787768
- snf30: snf30delta (deletion, cell growth assay) PMID:37787768
- SPOM_SPAC694.02: SPAC694.02delta (deletion, cell growth assay) PMID:37787768
- rpl2801: rpl2801delta (deletion, cell growth assay) PMID:37787768
- apl6: apl6delta (deletion, cell growth assay) PMID:37787768
- hmo1: hmo1delta (deletion, cell growth assay) PMID:37787768
- rox3: rox3delta (deletion, cell growth assay) PMID:37787768
- cnp3: cnp3delta (deletion, cell growth assay) PMID:37787768
- sin1: sin1delta (deletion, cell growth assay) PMID:37787768
- mal3: mal3delta (deletion, cell growth assay) PMID:37787768
- cid12: cid12delta (deletion, cell growth assay) PMID:37787768
- swr1: swr1delta (deletion, cell growth assay) PMID:37787768
- SPOM_SPBC9B6.11C (CCR4/nocturin family endoribonuclease): SPBC9B6.11cdelta (deletion, cell growth assay) PMID:37787768
- bqt3: bqt3delta (deletion, cell growth assay) PMID:37787768
- tea4: tea4delta (deletion, cell growth assay) PMID:37787768
- fep1: fep1delta (deletion, cell growth assay) PMID:37787768
- ctf8 (DNA replication factor C complex subunit Ctf8): ctf8delta (deletion, cell growth assay) PMID:37787768
- rqt2: rqt2delta (deletion, cell growth assay) PMID:37787768
- rpl3602: rpl3602delta (deletion, cell growth assay) PMID:37787768
- ccq1: ccq1delta (deletion, cell growth assay) PMID:37787768
- elg1: elg1delta (deletion, cell growth assay) PMID:37787768
- rad24: rad24delta (deletion, cell growth assay) PMID:37787768
- ker1: ker1delta (deletion, cell growth assay) PMID:37787768
- rpl1902: rpl1902delta (deletion, cell growth assay) PMID:37787768
- aly2: aly2delta (deletion, cell growth assay) PMID:37787768
- abc4: abc4delta (deletion, cell growth assay) PMID:37787768
- hut1 (UDP-galactose transporter HUT1): hut1delta (deletion, cell growth assay) PMID:37787768
- nup61: nup61delta (deletion, cell growth assay) PMID:37787768
- nem2: nem2delta (deletion, cell growth assay) PMID:37787768
- ssl1: ssl1delta (deletion, cell growth assay) PMID:37787768
- cdr1: cdr1delta (deletion, cell growth assay) PMID:37787768
- nrm1: nrm1delta (deletion, cell growth assay) PMID:37787768
- vps8: vps8delta (deletion, cell growth assay) PMID:37787768
- dlc1: dlc1delta (deletion, cell growth assay) PMID:37787768
- ynd1: ynd1delta (deletion, cell growth assay) PMID:37787768
- for3: for3delta (deletion, cell growth assay) PMID:37787768
- pvg3: pvg3delta (deletion, cell growth assay) PMID:37787768
- pwi1: pwi1delta (deletion, cell growth assay) PMID:37787768
- rpl803: rpl803delta (deletion, cell growth assay) PMID:37787768
- SPOM_SPCC18.17C: hsm3delta (deletion, cell growth assay) PMID:37787768
- yox1: yox1delta (deletion, cell growth assay) PMID:37787768
- SPOM_SPCC1620.12C: SPCC1620.12cdelta (deletion, cell growth assay) PMID:37787768
- SPOM_SPAC30D11.14C: SPAC30D11.14cdelta (deletion, cell growth assay) PMID:37787768
- ldb1 (LIM domain binding protein): ldb1delta (deletion, cell growth assay) PMID:37787768
- fhl1: fhl1delta (deletion, cell growth assay) PMID:37787768
- hos2 (class 1 histone deacetylase Hos2): hos2delta (deletion, cell growth assay) PMID:37787768
- SPOM_SPBC1703.13C: mir1delta (deletion, cell growth assay) PMID:37787768
- bud23: bud23delta (deletion, cell growth assay) PMID:37787768
- SPOM_SPCC645.12C: SPCC645.12cdelta (deletion, cell growth assay) PMID:37787768
- rps101: rps101delta (deletion, cell growth assay) PMID:37787768
- nap1: nap1delta (deletion, cell growth assay) PMID:37787768
- ccp1: ccp1delta (deletion, cell growth assay) PMID:37787768
- nts1: nts1delta (deletion, cell growth assay) PMID:37787768
- SPOM_SPCC63.06: wdr89delta (deletion, cell growth assay) PMID:37787768
- pmk1: pmk1delta (deletion, cell growth assay) PMID:37787768
- arp6 (Swr1 actin-like protein Arp6): arp6delta (deletion, cell growth assay) PMID:37787768
- rpl1201: rpl1201delta (deletion, cell growth assay) PMID:37787768
- rpl3801: rpl3801delta (deletion, cell growth assay) PMID:37787768
- ppa1: ppa1delta (deletion, cell growth assay) PMID:37787768
- SPOM_SPCC1672.09: SPCC1672.09delta (deletion, cell growth assay) PMID:37787768
- SPOM_SPAC922.05C: SPAC922.05cdelta (deletion, cell growth assay) PMID:37787768
- chr4: chr4delta (deletion, cell growth assay) PMID:37787768
- rpl2702: rpl2702delta (deletion, cell growth assay) PMID:37787768
- gyp1: gyp1delta (deletion, cell growth assay) PMID:37787768
- dsk1: dsk1delta (deletion, cell growth assay) PMID:37787768
- snf59: snf59delta (deletion, cell growth assay) PMID:37787768
- vps11: vps11delta (deletion, cell growth assay) PMID:37787768
- rps2801: rps2801delta (deletion, cell growth assay) PMID:37787768
- rps2601: rps2601delta (deletion, cell growth assay) PMID:37787768
- dhm2: dhm2delta (deletion, cell growth assay) PMID:37787768
- acl1: acl1delta (deletion, cell growth assay) PMID:37787768
- glc8: glc8delta (deletion, cell growth assay) PMID:37787768
- bub1: bub1delta (deletion, cell growth assay) PMID:37787768
- hpz2: hpz2delta (deletion, cell growth assay) PMID:37787768
- agn1: agn1delta (deletion, cell growth assay) PMID:37787768
- SPOM_SPCC825.01: SPCC825.01delta (deletion, cell growth assay) PMID:37787768
- bdf2: bdf2delta (deletion, cell growth assay) PMID:37787768
- clr3 (class 2 histone deacetylase Clr3): clr3delta (deletion, cell growth assay) PMID:37787768
- rps402: rps402delta (deletion, cell growth assay) PMID:37787768
- tas3: tas3delta (deletion, cell growth assay) PMID:37787768
- prz1: prz1delta (deletion, cell growth assay) PMID:37787768
- chp1: chp1delta (deletion, cell growth assay) PMID:37787768
- pvg2: pvg2delta (deletion, cell growth assay) PMID:37787768
- erg32: erg32delta (deletion, cell growth assay) PMID:37787768
- rpp101: rpp101delta (deletion, cell growth assay) PMID:37787768
- cyb502: cyb502delta (deletion, cell growth assay) PMID:37787768
- naa35: naa35delta (deletion, cell growth assay) PMID:37787768
- erp2: erp2delta (deletion, cell growth assay) PMID:37787768
- not11 (protein Not11): not11delta (deletion, cell growth assay) PMID:37787768
- puf6: puf6delta (deletion, cell growth assay) PMID:37787768
- rps2401: rps2401delta (deletion, cell growth assay) PMID:37787768
- SPOM_SPBP23A10.11C: SPBP23A10.11cdelta (deletion, cell growth assay) PMID:37787768
- rex1: rex1delta (deletion, cell growth assay) PMID:37787768
- rav1: rav1delta (deletion, cell growth assay) PMID:37787768
- rpl4302: rpl4302delta (deletion, cell growth assay) PMID:37787768
- ecm33: ecm33delta (deletion, cell growth assay) PMID:37787768
- scd2: scd2delta (deletion, cell growth assay) PMID:37787768
- apc15: apc15delta (deletion, cell growth assay) PMID:37787768
- sec28: sec28delta (deletion, cell growth assay) PMID:37787768
- rav2: rav2delta (deletion, cell growth assay) PMID:37787768
- tsc1 (Rheb GAP, hamartin Tsc1): tsc1delta (deletion, cell growth assay) PMID:37787768
- cyk3: cyk3delta (deletion, cell growth assay) PMID:37787768
- osh41: osh41delta (deletion, cell growth assay) PMID:37787768
- asl1 (O-glucosyl hydrolase Asl1): asl1delta (deletion, cell growth assay) PMID:37787768
- rpl3202: rpl3202delta (deletion, cell growth assay) PMID:37787768
- alg10: alg10delta (deletion, cell growth assay) PMID:37787768
- gpl1: gpl1delta (deletion, cell growth assay) PMID:37787768
- pnk1: pnk1delta (deletion, cell growth assay) PMID:37787768
- mug177: mug177delta (deletion, cell growth assay) PMID:37787768
- hob3: hob3delta (deletion, cell growth assay) PMID:37787768
- med6: med6delta (deletion, cell growth assay) PMID:37787768
- erf2: erf2delta (deletion, cell growth assay) PMID:37787768
- mug35: mug35delta (deletion, cell growth assay) PMID:37787768
- gmh4: gmh4delta (deletion, cell growth assay) PMID:37787768
- mus7: mus7delta (deletion, cell growth assay) PMID:37787768
- rpl39: rpl39delta (deletion, cell growth assay) PMID:37787768
- aut12: mon1delta (deletion, cell growth assay) PMID:37787768
- rps1902: rps1902delta (deletion, cell growth assay) PMID:37787768
- cwf14: cwf14delta (deletion, cell growth assay) PMID:37787768
- wdr7: wdr7delta (deletion, cell growth assay) PMID:37787768
- bag102 (BAG family molecular chaperone regulator Bag102): bag102delta (deletion, cell growth assay) PMID:37787768
- pka1: pka1delta (deletion, cell growth assay) PMID:37787768; pka1delta (deletion, cell growth assay) PMID:31030285
- trm732: trm732delta (deletion, cell growth assay) PMID:37787768
- yip5: yip5delta (deletion, cell growth assay) PMID:37787768
- mcl1: mcl1delta (deletion, cell growth assay) PMID:37787768
- tip41: tip41delta (deletion, cell growth assay) PMID:37787768
- adn2: adn2delta (deletion, cell growth assay) PMID:37787768
- slm9: slm9delta (deletion, cell growth assay) PMID:37787768
- ipk1: ipk1delta (deletion, cell growth assay) PMID:37787768
- SPOM_SPAC1039.08: soa1delta (deletion, cell growth assay) PMID:37787768
- pre9: pre9delta (deletion, cell growth assay) PMID:37787768
- hit1: hit1delta (deletion, cell growth assay) PMID:37787768
- cip2: cip2delta (deletion, cell growth assay) PMID:37787768
- pvg5: pvg5delta (deletion, cell growth assay) PMID:37787768
- rps1102: rps1102delta (deletion, cell growth assay) PMID:37787768
- rpl1602: rpl1602delta (deletion, cell growth assay) PMID:37787768
- css1: css1delta (deletion, cell growth assay) PMID:37787768
- SPOM_SPBC1604.03C: SPBC1604.03cdelta (deletion, cell growth assay) PMID:37787768
- rpl702: rpl702delta (deletion, cell growth assay) PMID:37787768
- rod1: rod1delta (deletion, cell growth assay) PMID:37787768
- ric1: ric1delta (deletion, cell growth assay) PMID:37787768
- clr4: clr4delta (deletion, cell growth assay) PMID:37787768
- mto1: mto1delta (deletion, cell growth assay) PMID:37787768
- ski3: ski3delta (deletion, cell growth assay) PMID:37787768
- atf1: atf1delta (deletion, cell growth assay) PMID:37787768
- ask1: ask1delta (deletion, cell growth assay) PMID:37787768
- adn3: adn3delta (deletion, cell growth assay) PMID:37787768
- git5: git5delta (deletion, cell growth assay) PMID:37787768
- vsl1: vsl1delta (deletion, cell growth assay) PMID:37787768
- SPOM_SPAC6F6.19: sap34delta (deletion, cell growth assay) PMID:37787768
- rpl2002: rpl2002delta (deletion, cell growth assay) PMID:37787768
- rps1602: rps1602delta (deletion, cell growth assay) PMID:37787768
- sla1: sla1delta (deletion, cell growth assay) PMID:37787768
- pan2: pan2delta (deletion, cell growth assay) PMID:37787768
- myo1: myo1delta (deletion, cell growth assay) PMID:37787768
- rpl2401 (60S ribosomal protein eL24): rpl2401delta (deletion, cell growth assay) PMID:37787768
- SPOM_SPCC126.08C: SPCC126.08cdelta (deletion, cell growth assay) PMID:37787768
- duo1: duo1delta (deletion, cell growth assay) PMID:37787768
- snt1: snt1delta (deletion, cell growth assay) PMID:37787768
- rad2: rad2delta (deletion, cell growth assay) PMID:37787768
- cyc3: cyc3delta (deletion, cell growth assay) PMID:37787768
- dad3: dad3delta (deletion, cell growth assay) PMID:37787768
- fsv1: fsv1delta (deletion, cell growth assay) PMID:37787768
- SPOM_SPBC1604.12: SPBC1604.12delta (deletion, cell growth assay) PMID:37787768
- dre4: dre4delta (deletion, cell growth assay) PMID:37787768
- rpl2402: rpl2402delta (deletion, cell growth assay) PMID:37787768
- hus1 (checkpoint clamp complex protein Hus1): hus1delta (deletion, cell growth assay) PMID:37787768
- rmn1: rmn1delta (deletion, cell growth assay) PMID:37787768
- new14: new14delta (deletion, cell growth assay) PMID:37787768
- git3 (G-protein-coupled receptor Git3): git3delta (deletion, cell growth assay) PMID:37787768; git3delta (deletion, cell growth assay) PMID:19266076
- rps1201: rps1201delta (deletion, cell growth assay) PMID:37787768
- ptc2: ptc2delta (deletion, cell growth assay) PMID:37787768
- vps29 (retromer complex subunit Vps29): vps29delta (deletion, cell growth assay) PMID:37787768
- ogm4: ogm4delta (deletion, cell growth assay) PMID:37787768
- rex4: rex4delta (deletion, cell growth assay) PMID:37787768
- SPOM_SPCC126.12 (NGG1 interacting factor 3 family protein): SPCC126.12delta (deletion, cell growth assay) PMID:37787768
- hst2: hst2delta (deletion, cell growth assay) PMID:37787768
- spf31: spf31delta (deletion, cell growth assay) PMID:37787768
- sfp1: sfp1delta (deletion, cell growth assay) PMID:37787768
- pxr1 (PINX1 family ribosome biogenesis protein): pxr1delta (deletion, cell growth assay) PMID:37787768
- sti1: sti1delta (deletion, cell growth assay) PMID:37787768
- pan1: pan1delta (deletion, cell growth assay) PMID:37787768
- nas6: nas6delta (deletion, cell growth assay) PMID:37787768
- pan3: pan3delta (deletion, cell growth assay) PMID:37787768
- gih35: gih35delta (deletion, cell growth assay) PMID:37787768
- rpl1801: rpl1801delta (deletion, cell growth assay) PMID:37787768
- SPOM_SPAC16A10.03C: SPAC16A10.03cdelta (deletion, cell growth assay) PMID:37787768
- SPOM_SPAC16E8.13: SPAC16E8.13delta (deletion, cell growth assay) PMID:37787768
- git1: git1delta (deletion, cell growth assay) PMID:37787768
- atp3: atp3delta (deletion, cell growth assay) PMID:37787768
- cfr1: cfr1delta (deletion, cell growth assay) PMID:37787768
- pho2: pho2delta (deletion, cell growth assay) PMID:37787768
- mex67: mex67delta (deletion, cell growth assay) PMID:37787768
- git11: git11delta (deletion, cell growth assay) PMID:37787768
- rps1701: rps1701delta (deletion, cell growth assay) PMID:37787768
- ctr1: ctr1delta (deletion, cell growth assay) PMID:37787768
- hrr1: hrr1delta (deletion, cell growth assay) PMID:37787768
- spn4: spn4delta (deletion, cell growth assay) PMID:37787768
- stc1: stc1delta (deletion, cell growth assay) PMID:37787768
- SPOM_SPAC458.02C: SPAC458.02cdelta (deletion, cell growth assay) PMID:37787768
- SPOM_SPAC607.02C: SPAC607.02cdelta (deletion, cell growth assay) PMID:37787768
- nup37: nup37delta (deletion, cell growth assay) PMID:37787768
- hem25: hem25delta (deletion, cell growth assay) PMID:37787768
- bbc1 (SH3 domain-containing protein): bbc1delta (deletion, cell growth assay) PMID:37787768
- bst1: bst1delta (deletion, cell growth assay) PMID:37787768
